Positive Regulation of Cell Cycle Phase Transition (GO:1901989)
Homo sapiens, Enrichr library GO Biological Process 2026

Set type: genes annotated to a Gene Ontology biological process
Resource: http://www.geneontology.org/

Genes (18):
- ATAD5 (ATPase family AAA domain containing 5)
- CDC73 (cell division cycle 73)
- CUL3 (cullin 3)
- DDRGK1 (DDRGK domain containing 1)
- DYRK3 (dual specificity tyrosine phosphorylation regulated kinase 3)
- EZH2 (enhancer of zeste 2 polycomb repressive complex 2 subunit)
- GLI1 (GLI family zinc finger 1)
- KLHL18 (kelch like family member 18)
- NANOGP8 (Nanog homeobox retrogene P8)
- NPM1 (nucleophosmin 1)
- PAF1 (PAF1 component of Paf1/RNA polymerase II complex)
- PAGR1 (PAXIP1 associated glutamate rich protein 1)
- PKP3 (plakophilin 3)
- PLCG2 (phospholipase C gamma 2)
- SACK1D (scaffolding CK1 anchoring protein D)
- STXBP4 (syntaxin binding protein 4)
- TP63 (tumor protein p63)
- ZNF16 (zinc finger protein 16)
